Organism: Mus musculus
Source: Alliance of Genome Resources curated wild-type expression
Aspect: anatomical structure
Further genes annotated only to more specific terms: 976

Genes expressed here (154):
- Frzb: (TS25, RNA in situ) PMID:9178261
- Sostdc1: (TS22, RNA in situ) PMID:14623234; (TS21, RNA in situ) PMID:19141669
- Cldn10: (TS24, immunohistochemistry) PMID:33195274; (TS27, immunohistochemistry) PMID:33195274
- Kmt2d: (TS26, immunohistochemistry) PMID:34724040
- Cdca4: (TS23, RNA in situ) PMID:16546331; (TS21, RNA in situ) PMID:16546331; 1 more
- Nrp1: (TS21, RNA in situ) PMID:11231073
- Tent5a: (TS25, RNA in situ) PMID:19740458
- Stau2: (TS21, RT-PCR) PMID:20102707; (TS24, RT-PCR) PMID:20102707
- Dlx3 (distal-less homeobox 3): (TS27, immunohistochemistry) PMID:37213079; (TS24, RNA in situ) PMID:11180832
- Clstn1: (TS28, RT-PCR) PMID:21083616; (TS26, RT-PCR) PMID:21083616; 2 more
- Isl1: (TS28, RT-PCR) PMID:17948256
- Igfbp3: (TS27, RT-PCR) PMID:15721138
- Msx1: (TS21, RNA in situ) PMID:1680043; (TS23, RNA in situ) PMID:1680043; 2 more
- Cdk4: (TS23, RT-PCR) PMID:25852735; (TS21, RT-PCR) PMID:25852735; 6 more
- Has2: (TS22, RT-PCR) PMID:27289075; (TS24, RT-PCR) PMID:27289075; 1 more
- Lmna: (TS26, RT-PCR) PMID:25852735; (TS25, RT-PCR) PMID:25852735; 6 more
- Hspg2: (TS24, RNA in situ) PMID:15928325; (TS22, immunohistochemistry) PMID:15928325; 1 more
- Nes: (TS26, immunohistochemistry) PMID:22159899; (TS27, immunohistochemistry) PMID:22159899; 1 more
- Ptch1: (TS23, RNA in situ) PMID:34353359
- Akt1: (TS27, immunohistochemistry) PMID:23053848
- Ccnd2: (TS25, RT-PCR) PMID:25852735; (TS22, RT-PCR) PMID:25852735; 6 more
- Prrx2: (TS26, RT-PCR) PMID:32188878; (TS27, RT-PCR) PMID:32188878; 5 more
- Dlx6os1: (TS24, RNA in situ) PMID:41690906
- Mir875: (TS24, RT-PCR) PMID:32188878; (TS27, RT-PCR) PMID:32188878; 5 more
- Sp6: (TS27, northern) PMID:14551215; (TS27, RT-PCR) PMID:14551215
- Mki67: (TS26, immunohistochemistry) PMID:34724040; (TS25, immunohistochemistry) PMID:22159899
- Ano3: (TS28, RNA in situ) PMID:19059364
- Pou3f1: (TS28, RT-PCR) PMID:17948256
- Nfkbia (nuclear factor of kappa light polypeptide gene enhancer in B cells inhibitor, alpha): (TS24, RNA in situ) PMID:23239958; (TS27, RNA in situ) PMID:23239958; 1 more
- Irf6: (TS24, RNA in situ) PMID:23239958; (TS22, RNA in situ) PMID:23239958; 2 more
- Nfyb: (TS28, RT-PCR) PMID:18424784
- Aimp1: (TS23, RNA in situ) PMID:9770485; (TS25, RNA in situ) PMID:9770485
- Ambn: (TS27, northern) PMID:14551215; (TS27, RT-PCR) PMID:42566994; 10 more
- Ago4: (TS24, RT-PCR) PMID:20102707; (TS21, RT-PCR) PMID:20102707
- Gli1: (TS23, RNA in situ) PMID:34353359
- Ano6: (TS28, RNA in situ) PMID:19059364
- Dmp1: (TS24, immunohistochemistry) PMID:37213079; (TS28, immunohistochemistry) PMID:19001636; 5 more
- Prnp: (TS26, RT-PCR) PMID:21083616; (TS27, RT-PCR) PMID:21083616; 2 more
- Cfdp1: (TS24, RNA in situ) PMID:10415329
- Fgf20 (fibroblast growth factor 20): (TS22, RNA in situ) PMID:22833125; (TS23, knock-in reporter) PMID:22833125; 3 more
- Vwde: (TS24, RT-PCR) PMID:34957547; (TS26, RT-PCR) PMID:34957547; 3 more
- Smoc2: (TS22, RNA in situ) PMID:22152679
- Atf6: (TS27, RT-PCR) PMID:32758541
- Hey2 (hairy/enhancer-of-split related with YRPW motif 2): (TS23, RNA in situ) PMID:29155305; (TS25, RT-PCR) PMID:29155305; 2 more
- Ltbp3: (TS26, RNA in situ) PMID:25669657; (TS22, RNA in situ) PMID:25669657
- Per2: (TS28, immunohistochemistry) PMID:21156215
- Dsc3: (TS27, RT-PCR) PMID:41253053
- Map2k1: (TS24, RNA in situ) PMID:23239958; (TS22, RNA in situ) PMID:23239958
- Pno1: (TS28, RNA in situ) PMID:23029399
- Scube3: (TS21, knock-in reporter) PMID:20957652; (TS22, RNA in situ) PMID:17258941
- Eif2ak3: (TS27, RT-PCR) PMID:32758541
- Crlf1: (TS24, RNA in situ) PMID:15683542
- Dpysl4: (TS26, RNA in situ) PMID:23630450; (TS24, RNA in situ) PMID:23630450; 1 more
- Nfya: (TS28, RT-PCR) PMID:18424784
- Stau1: (TS21, RT-PCR) PMID:20102707; (TS24, RT-PCR) PMID:20102707
- Dlx2: (TS27, RNA in situ) PMID:1687503
- Notch1: (TS26, RNA in situ) PMID:23630450; (TS27, RNA in situ) PMID:19181188
- Itpr3: (TS22, RT-PCR) PMID:25852735; (TS21, RT-PCR) PMID:25852735; 6 more
- Igf1: (TS27, RT-PCR) PMID:15721138
- Aplp1: (TS26, RT-PCR) PMID:21083616; (TS27, RT-PCR) PMID:21083616; 2 more
- Mir140: (TS24, RNA in situ) PMID:20102707
- Stat3: (TS27, immunohistochemistry) PMID:29550820; (TS22, immunohistochemistry) PMID:29550820; 1 more
- Ago3: (TS21, RT-PCR) PMID:20102707; (TS24, RT-PCR) PMID:20102707
- Jag2: (TS28, RNA in situ) PMID:19181188; (TS25, RNA in situ) PMID:15721140; 1 more
- Capn1 (calpain 1): (TS27, RT-PCR) PMID:19683220; (TS27, immunohistochemistry) PMID:19683220; 3 more
- Mmp2: (TS27, RNA in situ) PMID:1471951
- Pou2f1: (TS28, RT-PCR) PMID:17948256
- Ago2: (TS21, RT-PCR) PMID:20102707; (TS24, RT-PCR) PMID:20102707
- Sox2 (SRY (sex determining region Y)-box 2): (TS28, immunohistochemistry) PMID:22835638
- Capn2: (TS27, RT-PCR) PMID:19683220; (TS28, RT-PCR) PMID:19683220; 2 more
- Cdc42: (TS27, immunohistochemistry) PMID:29684584
- Phex: (TS28, northern) PMID:9524191
- Cmklr1 (chemerin chemokine-like receptor 1): (TS27, immunohistochemistry) PMID:23053848
- Nfyc: (TS28, RT-PCR) PMID:18424784
- Rb1 (RB transcriptional corepressor 1): (TS22, RNA in situ) PMID:22300525
- Dlx1: (TS24, RNA in situ) PMID:11180832
- Mkln1 (muskelin 1, intracellular mediator containing kelch motifs): (TS22, RNA in situ) PMID:17049906
- Clcf1: (TS24, RNA in situ) PMID:15683542
- Dipk2a: (TS28, RT-PCR) PMID:18651652; (TS24, RT-PCR) PMID:18651652
- Gja1: (TS21, RNA in situ) PMID:14729836
- Dspp: (TS27, RNA in situ) PMID:37213079; (TS27, immunohistochemistry) PMID:19001636; 7 more
- Tuft1: (TS27, immunohistochemistry) PMID:9074935; (TS27, RT-PCR) PMID:9074935
- Drosha (drosha, ribonuclease type III): (TS21, RT-PCR) PMID:20102707; (TS24, RT-PCR) PMID:20102707
- Xbp1: (TS27, RT-PCR) PMID:32758541
- Slc39a1: (TS25, RNA in situ) PMID:10610721
- Mt1: (TS26, RT-PCR) PMID:25852735; (TS21, RT-PCR) PMID:25852735; 6 more
- Sdc4: (TS26, immunohistochemistry) PMID:25174688
- Sparc: (TS27, RNA in situ) PMID:2440898
- Pten (phosphatase and tensin homolog): (TS26, RT-PCR) PMID:32188878; (TS23, RT-PCR) PMID:32188878; 5 more
- Nog: (TS22, RNA in situ) PMID:17164417; (TS25, knock-in reporter) PMID:22302143
- Igfbp2: (TS27, RT-PCR) PMID:15721138
- Hey1: (TS25, RT-PCR) PMID:29155305; (TS22, RNA in situ) PMID:29155305; 2 more
- Rarres2: (TS27, immunohistochemistry) PMID:23053848
- Epha4: (TS21, RNA in situ) PMID:42239665
- Has1: (TS22, RT-PCR) PMID:27289075; (TS26, RT-PCR) PMID:27289075; 1 more
- Cfl1: (TS28, RT-PCR) PMID:25852735; (TS26, RT-PCR) PMID:25852735; 6 more
- Igf1r: (TS27, RT-PCR) PMID:15721138
- Apcdd1: (TS21, RNA in situ) PMID:15465500
- Rps6: (TS27, immunohistochemistry) PMID:23053848
- Stat1: (TS23, RT-PCR) PMID:32188878; (TS22, RT-PCR) PMID:32188878; 5 more
- Npnt: (TS26, RT-PCR) PMID:28345658; (TS21, RT-PCR) PMID:28345658; 5 more
- Krt6a: (TS27, RT-PCR) PMID:25852735; (TS25, RT-PCR) PMID:25852735; 6 more
- Ptn: (TS27, immunohistochemistry) PMID:22382872
- Ets1: (TS22, RNA in situ) PMID:33460639
- Smad9: (TS21, immunohistochemistry) PMID:22302143
- Fhl2: (TS27, immunohistochemistry) PMID:22461197; (TS22, immunohistochemistry) PMID:22461197; 3 more
- Shh: (TS23, RNA in situ) PMID:34353359; (TS23, immunohistochemistry) PMID:18572160; 1 more
- Hhip: (TS23, RNA in situ) PMID:34353359
- Axin2: (TS27, RNA in situ) PMID:15042511
- Atp8a1: (TS28, RNA in situ) PMID:11015572
- Bnc2: (TS27, knock-in reporter) PMID:26923665; (TS24, knock-in reporter) PMID:19706529
- Golga5: (TS23, immunohistochemistry) PMID:28509431
- Itgb6: (TS27, RT-PCR) PMID:42566994; (TS28, RT-PCR) PMID:42566994; 1 more
- Pias1: (TS24, RT-PCR) PMID:23515314
- Atoh1: (TS27, RNA in situ) PMID:19181188; (TS28, RNA in situ) PMID:19181188
- Ercc3: (TS27, RNA in situ) PMID:23239958; (TS24, RNA in situ) PMID:23239958
- Igfbp4: (TS27, RT-PCR) PMID:15721138
- Stub1: (TS27, RNA in situ) PMID:37213079; (TS27, immunohistochemistry) PMID:37213079
- Ptch2: (TS23, RNA in situ) PMID:34353359
- Smad5: (TS21, immunohistochemistry) PMID:22302143
- Mdm2: (TS26, RNA in situ) PMID:9651526
- Ror2: (TS24, RNA in situ) PMID:14745966
- S100a6: (TS28, immunohistochemistry) PMID:38593315; (TS27, immunohistochemistry) PMID:38593315
- Ago1: (TS21, RT-PCR) PMID:20102707; (TS24, RT-PCR) PMID:20102707
- Amelx: (TS27, immunohistochemistry) PMID:18572160; (TS28, western) PMID:8062146; 2 more
- Ano1 (anoctamin 1, calcium activated chloride channel): (TS28, RNA in situ) PMID:19059364
- Clu: (TS26, RT-PCR) PMID:21083616; (TS24, RT-PCR) PMID:21083616; 2 more
- Vcan: (TS27, RT-PCR) PMID:31034318; (TS21, RT-PCR) PMID:31034318; 4 more
- Tnrc6a: (TS24, RT-PCR) PMID:20102707; (TS21, RT-PCR) PMID:20102707
- Igfbp5: (TS27, RT-PCR) PMID:15721138
- Gli2 (GLI-Kruppel family member GLI2): (TS22, RNA in situ) PMID:9655803
- Rogdi: (TS28, RNA in situ) PMID:38172607
- Prrx1: (TS26, RT-PCR) PMID:32188878; (TS23, RT-PCR) PMID:32188878; 3 more
- Pou5f1: (TS28, RT-PCR) PMID:22159899; (TS22, immunohistochemistry) PMID:22159899; 6 more
- Hspa5: (TS27, immunohistochemistry) PMID:22527697; (TS28, immunohistochemistry) PMID:22527697
- Ern1: (TS27, RT-PCR) PMID:32758541
- Ascl5: (TS27, RT-PCR) PMID:30426815; (TS22, RT-PCR) PMID:30426815; 6 more
- Has3: (TS24, RT-PCR) PMID:27289075; (TS22, RT-PCR) PMID:27289075; 1 more
- Ctsd: (TS23, RT-PCR) PMID:25852735; (TS27, RT-PCR) PMID:25852735; 6 more
- Dicer1: (TS24, RT-PCR) PMID:20102707; (TS21, RT-PCR) PMID:20102707
- Cast: (TS26, immunohistochemistry) PMID:19683220; (TS27, RT-PCR) PMID:19683220; 3 more
- Postn: (TS28, RT-PCR) PMID:15042709
- Evc2: (TS22, RNA in situ) PMID:23239958
- Pias4: (TS24, RT-PCR) PMID:23515314
- Itgav: (TS21, RT-PCR) PMID:42566994; (TS28, RT-PCR) PMID:42566994; 5 more
- Vegfa: (TS22, RT-PCR) PMID:30793310
- Runx2 (runt related transcription factor 2): (TS27, immunohistochemistry) PMID:23053848
- Eif3i: (TS28, immunohistochemistry) PMID:22260994
- Igfbp1: (TS27, RT-PCR) PMID:15721138
- Igf2: (TS27, RT-PCR) PMID:15721138
- Dlx5: (TS26, RNA in situ) PMID:10433912
- Smad1: (TS21, immunohistochemistry) PMID:22302143
- Cyp26b1: (TS26, RNA in situ) PMID:11744378
- Klf10: (TS28, RT-PCR) PMID:26310138; (TS26, RT-PCR) PMID:26310138; 1 more

Structure: molar
Identifier: EMAPA:32897
Parent terms: is a tooth; part of jaw
Child terms with annotated genes: lower jaw molar (947); upper jaw molar (683); molar epithelium (321); molar mesenchyme (274); molar dental pulp (47); molar crown (2); molar root (4); 1st molar (66); 2nd molar (11)
